# atrip

Organism: Homo sapiens
Source: Harmonizome dataset GeneRIF Biological Term Annotations
Set type: biological term
Association: gene-biological term associations from literature-supported statements describing functions of genes
Measurement: association by literature curation

ATR interacting protein. This gene encodes an essential component of the DNA damage checkpoint. The encoded protein binds to single-stranded DNA coated with replication protein A. The protein also interacts with the ataxia telangiectasia and Rad3 related protein kinase, resulting in its accumulation at intranuclear foci induced by DNA damage. Multiple transcript variants encoding different isoforms have been found for this gene. [provided by RefSeq, Aug 2012] (NCBI Entrez Gene Database, 84126)

Genes (10):
- ATR (ATR checkpoint kinase)
- ATRIP (ATR interacting protein)
- BRAT1 (BRCA1 associated ATM activator 1)
- BRCA1 (BRCA1 DNA repair associated)
- CDK2 (cyclin dependent kinase 2)
- CHEK1 (checkpoint kinase 1)
- HAUS7 (HAUS augmin like complex subunit 7)
- HIF1A (hypoxia inducible factor 1 subunit alpha)
- NBN (nibrin)
- PRKDC (protein kinase, DNA-activated, catalytic subunit)
